GO term: protein localization to kinetochore
Species: Caenorhabditis elegans
Database: Gene Ontology annotations
Description: Any process in which a protein is transported to, or maintained at, the kinetochore.
Identifier: GO:0034501
Synonyms: protein localisation to kinetochore
Parent terms: is a protein localization to chromosome, centromeric region; is a protein localization to condensed chromosome
Child terms with annotated genes: protein localization to kinetochore involved in kinetochore assembly (5); Bub1-Bub3 complex localization to kinetochore (2)
Aspect: biological process
Evidence codes: IBA biological aspect of ancestor; IDA direct assay; IMP mutant phenotype; TAS traceable author statement

Genes annotated directly (11):
- bub-1 (Mitotic checkpoint serine/threonine-protein kinase bub-1): involved in, IMP (happens during WBls:0000102; has input mdf-1) PMID:24567362
- czw-1 (Centromere/kinetochore protein zw10 homolog): involved in, IDA PMID:24231804
- knl-1 (Outer kinetochore KNL1 complex subunit knl-1): involved in, IMP (occurs in oocyte; has input knl-3; has input kbp-1; has input ndc-80; has input zwl-1) PMID:20729837
- knl-3 (Kinetochore NuLl): involved in, IMP (occurs in oocyte; has input knl-1) PMID:20729837
- ndc-80 (Kinetochore protein ndc-80): involved in, IMP (occurs in oocyte; has input knl-1) PMID:20729837
- npp-10 (Nuclear pore complex protein Nup98): involved in, IMP (has input npp-5) PMID:22238360
- npp-2 (Nuclear pore complex protein Nup85): involved in, IMP (has input npp-5) PMID:22238360
- npp-5 (Nuclear pore complex protein 5): involved in, IMP (has input him-10; has input air-2) PMID:22238360
- rod-1 (Kinetochore-associated protein rod-1): involved in, IDA PMID:24231804
- spdl-1 (Spindly-like protein spdl-1): involved in, IMP PMID:18936247; TAS PMID:19468067; IMP (has input dhc-1) PMID:24231804
- zwl-1 (Protein zwilch homolog): involved in, IMP (has input knl-1; occurs in oocyte) PMID:20729837; IDA PMID:24231804; IBA

Complexes and other annotated entities (1):
- RZZ complex: involved in, IDA PMID:24231804

Further genes annotated to more specific terms (1):
bub-3
